Organism: Homo sapiens
Source: CellMarker 2.0
Tissue: Ovary
Condition: normal

Marker genes (1):
- Aminopeptidase-N: experiment (PMID 1370166)

Cell type: Thecal cell, Ovary
Papers: Differential expression of aminopeptidase-N on human ovarian granulosa and theca cells. The Journal of clinical endocrinology and metabolism 1992 (PMID 1370166)
